regulation of anoikis
Rattus norvegicus, Gene Ontology annotations

Any process that modulates the frequency, rate or extent of anoikis.

Identifier: GO:2000209
Synonyms: regulation of detachment induced cell death; regulation of suspension induced apoptosis
Parent terms: is a regulation of apoptotic process
Regulates: regulates anoikis
Child terms with annotated genes: positive regulation of anoikis (7); negative regulation of anoikis (14)
Aspect: biological process
Evidence codes: IEA electronic annotation; ISO sequence orthology

Genes annotated directly (1):
- Ankrd13c (ankyrin repeat domain 13C): involved in, IEA; ISO

Further genes annotated to more specific terms (20):
- Bcl2 (BCL2, apoptosis regulator)
- Bcl2l1 (Bcl2-like 1)
- Brms1 (BRMS1, transcriptional repressor and anoikis regulator)
- Cav1 (caveolin 1)
- Chek2 (checkpoint kinase 2)
- Cryba1 (crystallin, beta A1)
- Itga5 (integrin subunit alpha 5)
- Itgb1 (integrin subunit beta 1)
- Mcl1 (MCL1 apoptosis regulator, BCL2 family member)
- Mybbp1a (MYB binding protein 1a)
- Notch1 (notch receptor 1)
- Ntrk2 (neurotrophic receptor tyrosine kinase 2)
- Pik3ca (phosphatidylinositol-4,5-bisphosphate 3-kinase, catalytic subunit alpha)
- Ptk2 (protein tyrosine kinase 2)
- Ptrh2 (peptidyl-tRNA hydrolase 2)
- Sik1 (salt-inducible kinase 1)
- Snai2 (snail family transcriptional repressor 2)
- Src (SRC proto-oncogene, non-receptor tyrosine kinase)
- Tle1 (TLE family member 1, transcriptional corepressor)
- Tle5 (TLE family member 5, transcriptional modulator)
